Organism: Canis lupus familiaris
Source: Gene Ontology annotations
Aspect: biological process
Evidence codes: IEA electronic annotation; ISS sequence or structural similarity

Genes annotated directly (2):
- PKHD1 (PKHD1 ciliary IPT domain containing fibrocystin/polyductin): involved in, IEA; ISS
- SAPCD2 (suppressor APC domain containing 2): involved in, IEA

GO term: regulation of establishment of planar polarity
Any process that modulates the rate, frequency or extent of the establishment of planar polarity, the coordinated organization of groups of cells in a tissue, such that they all orient to similar coordinates.
Identifier: GO:0090175
Parent terms: is a regulation of animal organ morphogenesis
Regulates: regulates establishment of planar polarity
